RPL18A
Homo sapiens, miEAA, miRTarBase mature

microRNAs (85):
hsa-let-7b-5p hsa-let-7c-5p hsa-miR-106b-5p hsa-miR-1200 hsa-miR-1227-3p hsa-miR-1227-5p hsa-miR-1262 hsa-miR-1273h-5p hsa-miR-149-3p hsa-miR-149-5p hsa-miR-181b-5p hsa-miR-1827 hsa-miR-186-5p hsa-miR-18a-3p hsa-miR-1910-3p hsa-miR-20a-5p hsa-miR-210-5p hsa-miR-2467-3p hsa-miR-301a-3p hsa-miR-30b-3p hsa-miR-3160-3p hsa-miR-3180-5p hsa-miR-3192-5p hsa-miR-3612 hsa-miR-3622b-5p
hsa-miR-3672 hsa-miR-3689a-3p hsa-miR-3689b-3p hsa-miR-3689c hsa-miR-377-5p hsa-miR-378a-5p hsa-miR-3940-3p hsa-miR-421 hsa-miR-423-5p hsa-miR-4252 hsa-miR-4257 hsa-miR-4260 hsa-miR-4290 hsa-miR-4324 hsa-miR-4329 hsa-miR-4444 hsa-miR-4487 hsa-miR-450a-2-3p hsa-miR-455-3p hsa-miR-4682 hsa-miR-4701-3p hsa-miR-4728-5p hsa-miR-486-3p hsa-miR-490-3p hsa-miR-5002-5p
hsa-miR-503-5p hsa-miR-520a-5p hsa-miR-525-5p hsa-miR-544b hsa-miR-5572 hsa-miR-558 hsa-miR-6086 hsa-miR-642a-3p hsa-miR-642b-3p hsa-miR-6499-3p hsa-miR-650 hsa-miR-6511a-5p hsa-miR-6516-5p hsa-miR-652-3p hsa-miR-6736-5p hsa-miR-6752-3p hsa-miR-6769a-3p hsa-miR-6779-5p hsa-miR-6780a-5p hsa-miR-6784-5p hsa-miR-6785-5p hsa-miR-6799-5p hsa-miR-6801-3p hsa-miR-6810-3p hsa-miR-6856-3p
hsa-miR-6864-3p hsa-miR-6883-5p hsa-miR-6889-3p hsa-miR-6892-3p hsa-miR-7106-5p hsa-miR-744-5p hsa-miR-7851-3p hsa-miR-8485 hsa-miR-873-3p hsa-miR-92a-3p
